Organism: Macaca mulatta
Source: Gene Ontology annotations
Aspect: molecular function
Evidence codes: IBA biological aspect of ancestor; IEA electronic annotation

Genes annotated directly (2):
- GPR37: enables, IBA; IEA
- GPR37L1: enables, IEA

GO term: prosaposin receptor activity
Combining with prosaposin to initiate a change in cell activity. Prosaposin is the glycoprotein precursor of four cleavage products (saposins A, B, C and D).
Identifier: GO:0036505
Synonyms: prosaposin-activated receptor activity
Parent terms: is a G protein-coupled receptor activity
